Organism: Danio rerio
Source: FishEnrichr library GO Biological Process 2018
Set type: genes annotated to a Gene Ontology biological process

Genes (53):
- apex1 (apurinic/apyrimidinic endodeoxyribonuclease 1)
- apobec2a (apolipoprotein B mRNA editing enzyme catalytic subunit 2a)
- atp6v0d1 (ATPase H+ transporting V0 subunit d1)
- bbs4 (Bardet-Biedl syndrome 4)
- bbs5 (Bardet-Biedl syndrome 5)
- bbs7 (Bardet-Biedl syndrome 7)
- bmp7a (bone morphogenetic protein 7a)
- bmpr2a (bone morphogenetic protein receptor type 2a)
- bmpr2b (bone morphogenetic protein receptor type 2b)
- camk2g1 (calcium/calmodulin dependent protein kinase II gamma 1)
- ccsapb (centriole, cilia and spindle associated protein b)
- cenpf (centromere protein F)
- chd7 (chromodomain helicase DNA binding protein 7)
- cldn5a (claudin 5a)
- cxxc5a (CXXC finger protein 5a)
- dnaaf1 (dynein axonemal assembly factor 1)
- dnaaf11 (dynein axonemal assembly factor 11)
- dnah6 (dynein, axonemal, heavy chain 6)
- dnai1.1 (dynein, axonemal, intermediate chain 1, paralog 1)
- enpp2 (ectonucleotide pyrophosphatase/phosphodiesterase 2)
- fabp3 (fatty acid binding protein 3, muscle and heart)
- gata4 (GATA binding protein 4)
- gpr22a (G protein-coupled receptor 22a)
- has2 (hyaluronan synthase 2)
- invs (inversin)
- mespba (mesoderm posterior ba)
- mespbb (mesoderm posterior bb)
- nipbla (NIPBL cohesin loading factor a)
- nipblb (NIPBL cohesin loading factor b)
- nkd1 (NKD inhibitor of WNT signaling pathway 1)
- odad3 (outer dynein arm docking complex subunit 3)
- ofd1 (OFD1 centriole and centriolar satellite protein)
- pak1 (p21 protein (Cdc42/Rac)-activated kinase 1)
- popdc2 (popeye domain cAMP effector 2)
- prickle1a (prickle homolog 1a)
- prrx1a (paired related homeobox 1a)
- rab23 (RAB23, member RAS oncogene family)
- rad21a (RAD21 cohesin complex component a)
- rp2 (RP2 activator of ARL3 GTPase)
- scn12aa (sodium channel, voltage gated, type XII, alpha a)
- scn5lab (sodium channel, voltage gated, type V-like, alpha b)
- septin6 (septin 6)
- setdb2 (SET domain bifurcated histone lysine methyltransferase 2)
- skia (SKI proto-oncogene a)
- tafazzin (tafazzin, phospholipid-lysophospholipid transacylase)
- tbx1 (T-box transcription factor 1)
- tbx5a (T-box transcription factor 5a)
- tbx5b (T-box transcription factor 5b)
- ttc17 (tetratricopeptide repeat domain 17)
- ttc4 (tetratricopeptide repeat domain 4)
- ttc8 (tetratricopeptide repeat domain 8)
- wnt11 (wingless-type MMTV integration site family, member 11)
- wtip (WT1 interacting protein)

Gene list: skib
